Set: Golgi trans cisterna
Species: Homo sapiens
Database: Harmonizome dataset GO Cellular Component Annotations 2025
Description: The Golgi cisterna farthest from the endoplasmic reticulum; the final processing compartment through which proteins pass before exiting the Golgi apparatus; the compartment in which N-linked protein glycosylation is completed. (Gene Ontology, GO_0000138)
Link: http://amigo.geneontology.org/amigo/term/GO:0000138
Set type: cellular component
Association: gene-cellular component associations from curated gene annotations
Measurement: association by literature curation

Genes (9):
B4GALT1 GCC1 HID1 SGMS1 ST3GAL1 TMEM59 YIPF1 YIPF2 YIPF6
